Organism: Homo sapiens
Source: Orphanet rare diseases and associated genes

Associated genes (2):
- FMR3: disease-causing germline mutation(s), PMID:16469443 PMID:11015457
- AFF2 (ALF transcription elongation factor 2): disease-causing germline mutation(s), PMID:21739600

Disease: FRAXE intellectual disability
A rare X-linked syndromic intellectual disability characterized by a variable clinical picture including developmental delay, mild to moderate intellectual disability, learning difficulties, communication deficits, and behavioral problems (such as aggression, attention deficit, hyperactivity, and autistic features). Personality disorder and psychotic behavior have also been reported.
Identifier: ORPHA:100973
Parent terms: is a Rare syndromic intellectual disability without multiple congenital anomalies/dysmorphic syndrome
